GO term: ubiquitin-dependent protein catabolic process via the N-end rule pathway
Species: Saccharomyces cerevisiae S288C
Database: Gene Ontology annotations
Description: The chemical reactions and pathways resulting in the breakdown of a protein or peptide covalently tagged with ubiquitin, via the N-end rule pathway. In the N-end rule pathway, destabilizing N-terminal residues (N-degrons) in substrates are recognized by E3 ligases (N-recognins), whereupon the substrates are linked to ubiquitin and then delivered to the proteasome for degradation.
Identifier: GO:0071596
Synonyms: ubiquitin-dependent protein breakdown via the N-end rule pathway; ubiquitin-dependent protein catabolism via the N-end rule pathway; ubiquitin-dependent protein degradation via the N-end rule pathway
Parent terms: is a proteasome-mediated ubiquitin-dependent protein catabolic process
Aspect: biological process
Evidence codes: IBA biological aspect of ancestor; IDA direct assay; IEA electronic annotation; IMP mutant phenotype; NAS non-traceable author statement

Genes annotated directly (6):
- ATE1 (arginyltransferase): involved in, IMP PMID:2185248
- MUB1 (MYND-type zinc finger protein MUB1): involved in, NAS PMID:18070918
- RAD6 (E2 ubiquitin-conjugating protein RAD6): involved in, NAS PMID:15504724; IMP PMID:1651502; NAS PMID:18070918; NAS PMID:19164530; 2 more
- UBR1 (E3 ubiquitin-protein ligase UBR1): involved in, IDA PMID:18566452; NAS PMID:19164530; IMP PMID:2209542; IDA PMID:34789879; 2 more
- UBR2 (putative ubiquitin-protein ligase UBR2): involved in, NAS PMID:15504724; NAS PMID:18070918; IEA; IBA
- VID24 (glucose-induced degradation complex subunit VID24): involved in, IMP PMID:28126757

Complexes and other annotated entities (3):
- MUB1-RAD6-UBR2 ubiquitin ligase complex: involved in, NAS PMID:18070918
- RAD6-UBR2 ubiquitin ligase complex: involved in, NAS PMID:15504724
- UBR1-RAD6 ubiquitin ligase complex: involved in, NAS PMID:19164530
